# amylin receptor complex 3

Organism: Macaca mulatta
Source: Gene Ontology annotations
Aspect: cellular component
Evidence codes: IEA electronic annotation

A G protein-coupled receptor complex that serves as a receptor for amylin polypeptide (AMY) and consists of a calcitonin receptor (CTR/CALCR) and a receptor activity-modifying protein (RAMP) 3. Amylin receptor complex 3 (AMY3) also serves as a receptor for the amyloid-beta complex. Ligand binding to AMY3 results in increased cytosolic calcium ion levels and in activation on multiple intracellular signaling pathways.

Genes annotated directly (2):
- RAMP3 (receptor activity modifying protein 3): part of, IEA
- CALCR (calcitonin receptor): part of, IEA

Identifier: GO:0150058
Synonyms: AMY3 complex
Parent terms: is a amylin receptor complex
